# protein localization to mitotic actomyosin contractile ring

Organism: Candida dubliniensis CD36
Source: Gene Ontology annotations
Aspect: biological process
Evidence codes: IEA electronic annotation

Any protein localization to actomyosin contractile ring that is involved in mitotic cytokinesis.

Genes annotated directly (1):
- BNI1 (formin): acts upstream of or within, IEA

Identifier: GO:1904498
Synonyms: protein localisation to actomyosin contractile ring involved in cytokinesis after mitosis; protein localisation to actomyosin contractile ring involved in mitotic cytokinesis; protein localization to actomyosin contractile ring involved in cytokinesis after mitosis; protein localization to actomyosin contractile ring involved in mitotic cytokinesis
Parent terms: is a protein localization to actomyosin contractile ring; part of mitotic cytokinesis
